Set: palmitoyltransferase activity
Species: Homo sapiens
Database: Harmonizome dataset GO Molecular Function Annotations 2023
Description: Catalysis of the transfer of a palmitoyl (CH3-[CH2]14-CO-) group to an acceptor molecule. (Gene Ontology, GO_0016409)
Link: http://amigo.geneontology.org/amigo/term/GO:0016409
Set type: molecular function
Association: gene-molecular function associations from curated gene annotations
Measurement: association by literature curation

Genes (28):
HHAT, ZDHHC8, ZDHHC9, ZDHHC5, ZDHHC21, ZDHHC6, ZDHHC4, ZDHHC3, ZDHHC16, LRAT, ZDHHC22, ZDHHC1, YKT6, ZDHHC17, ZDHHC7, ZDHHC11B, ZDHHC12, ZDHHC14, GLUL, ZDHHC15, ZDHHC2, ZDHHC11, ZDHHC13, ZDHHC19, ZDHHC18,
ZDHHC24, ZDHHC23, ZDHHC20
